Compound: ABP-700
Species: Homo sapiens
Database: DGIdb

Targets (16):
- GABRA1 (gamma-aminobutyric acid type A receptor subunit alpha1): agonist; ChEMBL
- GABRA2 (gamma-aminobutyric acid type A receptor subunit alpha2): agonist; ChEMBL
- GABRA3 (gamma-aminobutyric acid type A receptor subunit alpha3): agonist; ChEMBL
- GABRA4 (gamma-aminobutyric acid type A receptor subunit alpha4): agonist; ChEMBL
- GABRA5 (gamma-aminobutyric acid type A receptor subunit alpha5): agonist; ChEMBL
- GABRA6 (gamma-aminobutyric acid type A receptor subunit alpha6): agonist; ChEMBL
- GABRB1 (gamma-aminobutyric acid type A receptor subunit beta1): agonist; ChEMBL
- GABRB2 (gamma-aminobutyric acid type A receptor subunit beta2): agonist; ChEMBL
- GABRB3 (gamma-aminobutyric acid type A receptor subunit beta3): agonist; ChEMBL
- GABRD (gamma-aminobutyric acid type A receptor subunit delta): agonist; ChEMBL
- GABRE (gamma-aminobutyric acid type A receptor subunit epsilon): agonist; ChEMBL
- GABRG1 (gamma-aminobutyric acid type A receptor subunit gamma1): agonist; ChEMBL
- GABRG2 (gamma-aminobutyric acid type A receptor subunit gamma2): agonist; ChEMBL
- GABRG3 (gamma-aminobutyric acid type A receptor subunit gamma3): agonist; ChEMBL
- GABRP (gamma-aminobutyric acid type A receptor subunit pi): agonist; ChEMBL
- GABRQ (gamma-aminobutyric acid type A receptor subunit theta): agonist; ChEMBL
